Organism: Homo sapiens
Source: CellMarker 2.0
Tissue: Tonsil
Condition: normal

Marker genes (6):
- RB1 (RB transcriptional corepressor 1): reported as RB; experiment (PMID 32668225)
- ENTPD1 (ectonucleoside triphosphate diphosphohydrolase 1): reported as CD39; experiment (PMID 32668225)
- FAS (Fas cell surface death receptor): reported as CD95; experiment (PMID 32668225)
- CD27 (CD27 molecule): experiment (PMID 32668225)
- NT5E (5'-nucleotidase ecto): reported as CD73; experiment (PMID 32668225)
- CD38 (CD38 molecule): experiment (PMID 32668225)

Cell type: Tonsil cell, Tonsil
Papers: An Integrated Multi-omic Single-Cell Atlas of Human B Cell Identity. Immunity 2020 (PMID 32668225)
